serine-type endopeptidase inhibitor activity (GO:0004867)
Caenorhabditis elegans, WormEnrichr library Coexpression Predicted GO Molecular Function 2018

Set type: genes predicted for the term from their co-expression with genes already linked to it

Genes (105):
- AC3.5 (Aminopeptidase;Aminopeptidase-like protein AC3.5)
- aldo-1 (Fructose-bisphosphate aldolase 1)
- aqp-4 (Aquaporin)
- aqp-7 (Aquaporin-9)
- asp-5 (Peptidase A1 domain-containing protein)
- atf-4 (Transcription factor atf-4 homolog)
- B0303.11 (Solute carrier family 12 protein B0303.11)
- bar-1 (Beta-catenin/armadillo-related protein 1)
- best-14 (Bestrophin homolog 14)
- bli-3 (Dual oxidase 1)
- bre-1 (GDP-mannose 4,6 dehydratase 1)
- C14H10.3 (Pyridoxal-dependent decarboxylase domain-containing protein 1)
- C26B9.5 (Serine protease K12H4.7)
- cest-26 (Carboxylic ester hydrolase)
- cka-2 (Choline kinase A2)
- comt-3 (Catechol O-methyltransferase domain-containing protein 1)
- cpna-1 (Copine family protein 1)
- cpz-2 (cathepsin X)
- ctl-2 (Peroxisomal catalase 1)
- ctsa-1.1 (Serine carboxypeptidase ctsa-1.1)
- ctsa-1.2 (Serine carboxypeptidase ctsa-1.2)
- ctsa-2 (Carboxypeptidase)
- cyp-33C7 (CYtochrome P450 family)
- cyp-33C9 (CYtochrome P450 family)
- cyp-34A8 (CYtochrome P450 family)
- dlk-1 (Mitogen-activated protein kinase kinase kinase dlk-1)
- eat-17 (Rab GTPase-activating protein eat-17)
- egl-15 (Myoblast growth factor receptor egl-15;receptor protein-tyrosine kinase)
- endu-1 (Endoribonuclease endu-1)
- exc-15 (NADP-dependent oxidoreductase domain-containing protein)
- exc-7 (RRM domain-containing protein)
- F13D11.4 (NAD-dependent epimerase/dehydratase domain-containing protein)
- F25E2.3 (Acyl-CoA thioesterase II)
- F26E4.3 (putative peptidase C1-like protein F26E4.3)
- F35C8.5 (Cholesterol 25-hydroxylase-like protein)
- F56F10.1 (Putative serine protease F56F10.1)
- fshr-1 (G-protein coupled receptors family 1 profile domain-containing protein)
- fut-8 (Alpha-(1,6)-fucosyltransferase)
- gba-1 (Putative glucosylceramidase 1)
- gcp-2.1 (Glutamate carboxypeptidase 2 homolog)
- ges-1 (Gut esterase 1)
- glt-1 (Excitatory amino acid transporter)
- gpa-17 (G Protein, Alpha subunit)
- gsnl-1 (Gelsolin-like protein 1)
- haf-4 (ABC-type antigen peptide transporter)
- hmit-1.3 (Proton myo-inositol cotransporter hmit-1.3)
- hyl-2 (Ceramide synthase hyl-2)
- ipgm-1 (2,3-bisphosphoglycerate-independent phosphoglycerate mutase)
- jun-1 (BZIP domain-containing protein;Transcription factor jun-1)
- K07E3.4 (formate--tetrahydrofolate ligase)
- kcc-2 (K+/Cl-Cotransporter)
- kin-2 (cAMP-dependent protein kinase regulatory subunit)
- kin-29 (Serine/threonine-protein kinase kin-29)
- klo-1 (Glycoside hydrolase family 1 protein)
- klp-4 (Kinesin motor domain-containing protein)
- lev-11 (Levamisole resistant protein 11;Tropomyosin;Tropomyosin isoforms a/b/d/f;Tropomyosin isoforms c/e)
- lgc-34 (Neurotransmitter-gated ion-channel ligand-binding domain-containing protein)
- lgc-44 (Neur_chan_LBD domain-containing protein)
- lin-18 (Inactive tyrosine-protein kinase RYK)
- mbl-1 (Muscleblind-like protein)
- mct-4 (MFS domain-containing protein;Major facilitator superfamily (MFS) profile domain-containing protein)
- mdl-1 (Mad-like protein 1)
- mlk-1 (Mitogen-activated protein kinase kinase kinase mlk-1)
- mpk-2 (Mitogen-activated protein kinase)
- msi-1 (RNA-binding protein Musashi homolog 1)
- nep-2 (Neprilysin-2)
- nhr-8 (Nuclear hormone receptor family member nhr-8)
- nhx-3 (putative Na(+)/H(+) antiporter nhx-3)
- nhx-4 (Sodium/hydrogen exchanger)
- nhx-9 (putative Na(+)/H(+) antiporter nhx-9)
- nkb-3 (Sodium/potassium-transporting ATPase subunit beta;putative sodium/potassium-transporting ATPase subunit beta-3)
- npr-28 (G-protein coupled receptors family 1 profile domain-containing protein)
- osm-11 (Notch ligand osm-11)
- pcp-1 (Putative serine protease pcp-1)
- pde-4 (Phosphodiesterase;putative 3',5'-cyclic-AMP phosphodiesterase pde-4)
- pept-2 (Peptide transporter family 2)
- pept-3 (Peptide transporter 3)
- pgp-3 (Multidrug resistance protein pgp-3)
- plc-1 (1-phosphatidylinositol 4,5-bisphosphate phosphodiesterase epsilon-1;Phosphoinositide phospholipase C)
- R07E3.1 (Papain family cysteine protease;Pept_C1 domain-containing protein)
- R09F10.1 (Papain family cysteine protease)
- saeg-1 (Suppressor of activated egl-4 protein 1)
- sek-6 (mitogen-activated protein kinase kinase)
- slc-9B.2 (Cation/H+ exchanger transmembrane domain-containing protein)
- slo-2 (RCK N-terminal domain-containing protein)
- sma-5 (Mitogen-activated protein kinase sma-5;Protein kinase domain-containing protein)
- soc-2 (Leucine-rich repeat protein soc-2)
- srp-6 (Serpin domain-containing protein)
- sulp-7 (SLC26A/SulP transporter domain-containing protein;STAS domain-containing protein)
- sulp-8 (STAS domain-containing protein)
- T10H10.2 (Sulfhydryl oxidase)
- tax-6 (Serine/threonine-protein phosphatase 2B catalytic subunit)
- tdo-2 (Tryptophan 2,3-dioxygenase)
- tps-1 (Alpha,alpha-trehalose-phosphate synthase)
- trak-1 (HAP1 N-terminal domain-containing protein)
- twk-42 (Potassium channel domain-containing protein)
- ugt-2 (glucuronosyltransferase)
- unc-14 (RUN domain-containing protein)
- unc-43 (Calcium/calmodulin-dependent protein kinase II association-domain domain-containing protein;Calcium/calmodulin-dependent protein kinase type II)
- unc-53 (Adapter protein unc-53;Calponin-homology (CH) domain-containing protein)
- vhp-1 (Tyrosine-protein phosphatase vhp-1;protein-tyrosine-phosphatase)
- W02B12.1 (Lipase_GDSL domain-containing protein)
- Y105C5A.24 (Protein kinase domain-containing protein)
- zipt-2.1 (Zinc transporter ZIP3)
- zyx-1 (Zyxin)
